Organism: Arabidopsis thaliana
Source: Plant Cistrome DAP-seq (O'Malley et al. 2016)
Assay: DAP-seq on PCR-amplified, unmethylated leaf genomic DNA
Peaks: 855
Target rule: peak summit from 1,000 bp upstream to 200 bp downstream of the gene start

Genes with a peak near their start (252):
WRKY53, AT2G42690, AT2G39650, MIR860, GDPD2, SIR, MIR169m, AT5G44300, AT5G47700, AT3G49820, SDR4, AT1G51620, AT3G27860, UMAMIT45, MEF19, TIC40, AT2G34585, AT1G15120, DEG5, NHX4, PPCK2, GSL03, RTFL12, LHCA1, MIR319a,
AT4G14368, AT2G17110, AT2G01020, ERF1, AT4G18320, AAP8, SIP4, AT5G24593, PGDH, MGD2, FAR4, AT2G34580, MC3, TIP, CRF8, RBL3, AT4G12680, FRS7, AT5G63120, AT2G40390, TPI, MIR827, AT3G22350, AT5G66817, AT1G51610,
AT3G29830, AT1G12790, HCF153, CYP59, LURP1, AT4G17990, AT2G31945, AT5G35690, GATA14, SRO4, SKS1, AT5G47710, AT4G10955, MIR781a, AT3G01705, ATA20, AT1G55160, RANGAP1, AT2G22320, AT2G01023, AT5G16130, PFA-DSP4, AT3G45760, EXO70H2, GLIP6,
AT5G10340, GDPD3, AT1G25550, AT3G22030, LACS9, AT5G51730, HB-7, AT5G14080, AT2G04395, THO1, AT2G39640, AT2G28920, AT3G52760, AT3G32052, AT5G25850, AT2G08986, MYB28, AT5G13770, AT2G42885, AT3G21710, FUM1, PPC3, SPX1, CXIP4, EEL,
VLN2, AT5G37670, AT4G19390, AT1G02610, AT1G34070, AT2G25770, UBQ10, AT5G06030, AT5G53045, PS2, AT5G35475, NAGS2, AT1G11380, PLDP2, SRS5, VSP2, AT1G60370, PEPC1, AT5G63130, HIK, NF-YA7, AT5G35695, PHT1;4, UBP4, AT2G04400,
NADK1, AT2G16586, HHP4, AT2G03505, ARFA1F, AT2G30720, MIR778, AT3G22570, AT1G11370, AT4G29950, AT2G05540, AT1G22403, AT4G00695, RSL2, AT5G55690, PRA1.B1, PHT1;6, AT2G28270, VAMP723, PRA1.A1, NPC4, AT5G02180, AT5G53750, ZAT7, AT5G64735,
AT4G14385, AT3G05540, NRAMP2, AT2G18370, SGP1, EDA39, AT1G66900, GDPD6, AT4G33770, GOX3, AT5G41660, AT5G65840, MIR2111b, SDG40, AT5G47210, AT5G06440, AT5G17340, AT5G37667, AT3G04210, MIR169n, AT3G09980, AT5G29624, AT4G12545, CHL, CYC1BAT,
AT1G10000, AT2G01010, CAT3, GDH3, NTT1, PATL2, CP1, EXPA7, AT4G13230, AT2G47440, AT5G48270, AT4G24231, QUA3, SAL2, AT2G04020, UGE5, AT1G75260, AT5G39030, PTR6, MSS3, TPD1, CTEXP, SKP2A, AT1G62210, AT4G23760,
ENODL22, UMAMIT43-psi, AT2G16050, AT1G60783, UGT84A3, MYB0, AT3G50320, AT1G52330, KOM, DGD2, NDPK1, SDE5, MYB48, AT5G55570, AT2G07362, DMP7, KUP3, AT5G55580, IPS1, ESK1, AT3G45700, AT5G04380, AT2G33550, ACBP3, AT4G14548,
B ALPHA, HB18, AT2G42700, CYCP1;1, AT2G01021, AT4G10500, AT1G68330, AT5G54010, UGT84A1, AT4G21705, SRG3, AT2G40230, AT1G17790, MBD10, AT1G10020, AT2G22620, MUB5, AT1G77960, AT5G43211, ACT4, AT4G14390, AT5G53048, AT5G55565, AT3G15630, AT2G26695,
CPSF100, SDN2

Regulon: KAN2 binding targets
Family: G2like
Product: Homeodomain-like superfamily protein
GEO sample: GSM1925317
